SMARCA4 20176728 ChIP-ChIP TSCs Mouse
Mus musculus, Enrichr library ChEA 2022

Study: PMID:20176728
Set type: target genes near binding peaks of a transcription factor in ChIP experiments
Resource: https://maayanlab.cloud/chea3/

Genes (830):
Abcb8, Abcc4, Abhd14b, Abhd2, Abhd4, Abhd6, Ablim1, Abr, Acsm3, Actb, Actr1a, Acvrl1, Acyp1, Adam10, Adarb2, Adipor2, Aff1, Afg2a, Afmid, Aftph, Agrp, Ahcy, Akap1, Akt1, Alad,
Aldh1l1, Aldh7a1, Alk, Anapc1, Angel2, Ank3, Ankrd27, Ankrd50, Anp32b, Anxa2, Anxa5, Anxa7, Aox1, Ap1s1, Apbb2, Aplp2, Apoa5, Arfgap1, Arhgap17, Arhgef18, Arhgef19, Arhgef7, Arid3c, Arid5b, Arl4c,
Armc5, Armc7, Arpc1b, Arpc2, Arpc4, Arrb2, Arsi, Arvcf, Ascc1, Ate1, Atg16l1, Atm, Atp13a1, Atp2b4, Atp6v1f, Avpi1, Axin2, B3galnt2, B3gnt2, B3gnt7, B4galt1, Bach1, Bag1, Bag2, Bambi,
Batf2, Bbc3, Bcam, Bcar1, Bcas2, Bcas3, Bcl10, Bcl9, Blk, Blmh, Blnk, Bmp8b, Bmpr1a, Bnip3, Bnip3l, Brd2, Bspry, Btbd9, Bub1, Cald1, Calm2, Calu, Canx, Capn7, Carhsp1,
Ccdc12, Ccdc124, Ccdc77, Ccl24, Ccm2, Ccnt1, Ccnt2, Cct3, Cct5, Cd151, Cd27, Cd300a, Cd300lg, Cd34, Cd96, Cdc37l1, Cdc42bpb, Cdc50b, Cdc5l, Cdc6, Cdh1, Cdkl3, Cdkl4, Chchd4, Chd4,
Chmp4b, Chrne, Chuk, Cited2, Cldn3, Cldn4, Cldn6, Clec4g, Clic1, Clic4, Clk4, Clstn1, Cltc, Cmtm1, Cmtm8, Cnbp, Cnot10, Cnot8, Col16a1, Col5a3, Commd3, Cops2, Cops7a, Copz2, Coq2,
Coro1c, Cpne3, Creb3l2, Crh, Crlf3, Csde1, Cse1l, Csf1r, Csn3, Cspg5, Csrp1, Cstf3, Ctbp2, Ctdp1, Cthrc1, Ctnna1, Ctnnb1, Ctsb, Cttnbp2nl, Cxadr, Cyb5r4, Cyc1, Cyld, Cyp27a1, Dab2,
Dab2ip, Dact1, Dact2, Dapk1, Dcp1a, Ddi2, Ddit4, Dennd4b, Derl1, Dhx36, Dido1, Dimt1, Dlk1, Dnaaf19, Dnaja1, Dnajb1, Dnajb9, Dnajc15, Dock2, Dock4, Dppa2, Dr1, Dsg2, Dstn, Dtnbp1,
Dusp1, Dusp12, DUSP13, Dusp14, Dusp2, Dynll1, Eaf1, Ect2, Edem3, Eef1e1, Eef1g, Eef2, Efhb, Efna3, Efna5, Efs, Ehbp1, Ehf, Eif2ak3, Eif2ak4, Eif2s2, Eif4e, Eif4enif1, Elf1, Elf5,
Ell, Elmo2, Elovl1, Emp1, Endod1, Eng, Eno1, Enpp7, Epb41l5, Epha2, Epha4, Ephx2, Epn1, Ercc1, Erp29, Etv5, Etv6, Ewsr1, Exosc2, Exph5, Ext1, Eya1, Eya3, F2r, Fads6,
Faf1, Fbf1, Fbxl15, Fbxo28, Fbxo46, Fdft1, Fem1a, Fem1c, Fgf7, Flt1, Fmnl3, Fnbp1, Folr1, Fosb, Foxj1, Foxj2, Frat2, Frs2, Fth1, Fxyd1, G3bp2, Gabarapl1, Gabarapl2, Galns, Galnt7,
Gata2, Gcnt1, Gcnt2, Gipc2, Gjb3, Glis3, Glo1, Gm2a, Gna11, Gnaq, Gnpnat1, Golga7, Golph3, Gorasp2, Gosr2, Gpr152, Gpr19, Gpsm1, Gpx1, Gpx7, Gramd1a, Grb2, Grhl3, Gse1, Gsg1,
Gstk1, Gstt2, Gtf2a1, Gtf2f2, Gtpbp1, Gypa, H6pd, Hadhb, Hax1, Hbegf, Hdac6, Hdac9, Hdgf, Heatr3, Helb, Hemgn, Hemk1, Herpud1, Herpud2, Hes1, Hic2, Hif1a, Hipk1, Hmbs, Hoxb13,
Hpcal4, Hsp90aa1, Hspa1a, Hspa4, Hspa8, Hspb1, Hspbap1, Hus1, Hyal1, Iars2, Icam1, Id1, Id2, Igf1r, Igsf8, Igsf9, Il17rc, Il25, Ilk, Insig2, Insm1, Ints8, Iqgap1, Itga7, Itgav,
Itgb1, Ivns1abp, Jmy, Junb, Kcnb1, Kctd10, Kctd7, Kctd9, Kif1b, Klc2, Klc3, Klf5, Klf7, Klhdc8a, Klhl18, Klhl2, Klhl5, Kpna4, Krt16, Krt18, Krt19, Krt8, Krt9, Ktn1, Lamc2,
Lasp1, Lbr, Lcn9, Ldb1, Ldha, Leo1, Lgals3, Lig4, Limk2, Lipe, Litaf, Lmbrd1, Lmbrd2, Lnx2, Lpp, Lrrc1, Lrrc58, Lrrc8b, Lrrc8c, Lrrc8d, Lztfl1, M6pr, Maea, Mafk, Malt1,
Map3k14, Map3k2, Map3k8, Map4k5, Mark2, Matr3, Mbnl2, Mecr, Meis1, Mettl8, Mfge8, Mgat5, Mgll, Mgrn1, Mia2, Mib2, Mid1, Mip, Mkrn1, Mks1, Mmp17, Mnt, Mppe1, Mrpl14, Mrpl17,
Msh2, Msx1, Msx2, Mag, Mtch1, Psap, Mthfr, Muc4, Mxd1, Myh14, Myh7, Myl4, Myo10, Nab2, Ncoa5, Ndel1, Ndufb10, Ndufs3, Ndufs6, Nebl, Nefl, Negr1, Nek2, Nf1, Nfatc1, Nrf1,
Nfe2l2, Nfil3, Nfs1, Nfx1, Nherf2, Nhlh2, Nkx6-2, Nlgn1, Nlk, Nmral1, Nol11, Nomo1, Notch3, Noxo1, Npc2, Nppb, Npy, Nrm, Nub1, Nudt4, Nudt6, Numa1, Nup153, Nutf2, Oaz2,
Odc1, Odf1, Odf2l, Ormdl3, Osbpl3, Osm, Otud5, Otud7b, P2rx4, Pak6, Paqr7, Pard6b, Pawr, Pccb, Pcgf5, Pcolce, Pcyox1l, Pcyt2, Pdcd2l, Pdcd6, Pdcd7, Pdcl3, Pde7b, Pdia4, Pdik1l,
Pdlim1, Pdpn, Pex5, Pfkfb2, Pgrmc1, Pgs1, Phc1, Phc2, Phc3, Phex, Phf19, Phospho1, Picalm, Pigt, Pigw, Pik3cb, Pim1, Pip5kl1, Piwil4, Pkn2, Pla2g6, Pla2g7, Plau, Plaur, Plcd3,
Plcg2, Plcxd1, Plekha2, Plekha7, Plekhg3, Pmm2, Pnma1, Pnpla7, Pnrc1, Podxl, Polh, Ppard, Pparg, Ppef2, Ppfibp1, Ppm1d, Ppp1cc, Ppp1r13l, Ppp1r14a, Ppp1r9a, Ppp1r9b, Ppp2ca, Ppp2r2c, Ppt2, Prc1,
Prcp, Prep, Mbp, Prpf4, Prss12, Prss23, Psmb2, Psmb6, Psmc1, Psmc4, Psmd1, Pthlh, Ptk2b, Ptma, Ptpn11, Ptpn13, Ptpn21, Ptpre, Ptprg, Ptprt, Rab18, Rab20, Rab30, Rab31, Rab4b,
Rab5a, Rabgap1, Rad21, Rad52, Raf1, Rai14, Ralbp1, Raly, Ran, Ranbp2, Rap1a, Rap2a, Rasal1, Rassf1, Rassf3, Rb1, Rbbp7, Reep3, Reps1, Retn, Rgs3, Rhoa, Rhobtb2, Rhof, Rin3,
Ripk4, Rnase4, Rnaseh2a, Rnf111, Zfp36, Rnf149, Rnf41, Rnpep, Rnps1, Robo4, Rock2, Rpl12, Rpl39, Rpl41, Rps6ka5, Rps7, Rrad, Rsl1d1, Rtn4ip1, Rusc2, S100a10, S100a3, Cabp1, Sash1, Sbds,
Scamp1, Scara5, Scmh1, Sec14l1, Sec22c, Sec23a, Sema4b, Serpine2, Sertad2, Sf3b1, Sf3b5, Sfmbt2, Sh3bp4, Sh3rf2, Shq1, Sipa1l1, Sirt6, Slc10a6, Slc11a2, Slc14a2, Slc16a11, Slc16a6, Slc19a2, Slc22a17, Slc22a5,
Slc25a11, Slc25a12, Slc25a28, Slc25a42, Slc26a2, Slc29a2, Slc29a3, Slc2a1, Slc2a4, Slc35a3, Slc35b1, Slc35c1, Slc35d1, Slc37a2, Slc38a2, Slc40a1, Slc44a3, Slc45a3, Slc45a4, Slc4a8, Slc4a9, Slc7a8, Slc9a8, Slit3, Slmap,
Smad2, Smad7, Smarca5, Smc3, Smg7, Smndc1, Smo, Smurf1, Smurf2, Snrpa, Snx10, Snx9, Socs6, Sod1, Sorbs3, Sost, Sox13, Sp1, Sp4, Spag9, Sparcl1, Spata1, Spg7, Spink8, Spire2,
Spop, Sppl3, Spred1, Spsb1, Sqstm1, Src, Srebf2, Srgap3, Sri, Srm, Srrm1, Ss18l1, Ssb, Ssbp3, St3gal1, St6gal1, Stag1, Stard10, Stc2, Steap1, Stk25, Stk3, Stox2, Stx1a, Stxbp6,
Sub1, Sugt1, Suv39h2, Sv2a, Sv2b, Tagln2, Taldo1, Tardbp, Tbc1d15, Tbce, Tcf4, Tead1, Tgfbr1, Tjap1, Tjp2, Tm9sf2, Tm9sf3, Tmbim4, Tmcc3, Tmed10, Tmem101, Tmem161b, Tmem165, Tmem37, Tmem40,
Tmem59, Tmem65, Tmem97, Tmigd1, Tmprss11d, Tnfaip1, Tnfrsf14, Tnfsf11, Tomm20, Top2a, Tpt1, TPTE2, Trappc5, Trerf1, Trib1, Trim7, Trpm1, Tsc22d1, Tspan14, Tspan9, Ttbk2, Ttyh3, Tuft1, Tulp4, Txndc11,
Txndc12, Txnip, Txnl1, Txnrd1, Txnrd2, Tyrobp, Uaca, Ubc, Ube2l6, Ube2m, Ublcp1, Ubr2, Ubtd1, Ulk1, Unc5b, Upk3b, Usp2, Usp53, Vamp2, Vamp3, Vcl, Vcp, Vdac3, Vdr, Vezf1,
Vps26a, Vps37a, Vps37c, Wasf1, Wasf2, Wdfy2, Wdr1, Wee1, Wsb1, Wsb2, Wwc1, Xbp1, Yif1a, Yif1b, Ywhag, Ywhaz, Zbtb1, Zcchc14, Zdhhc17, Zdhhc20, Zfand2b, Zfp1, Zfp28, Zfp36l1, Zfyve1,
Zmat3, Zmiz2, Sp2, Zscan21
